Organism: Homo sapiens
Source: Enrichr library Azimuth 2023
Set type: marker genes of a cell type
Resource: https://azimuth.hubmapconsortium.org/

Genes (9):
HLA-DQA1 HLA-DPA1 LST1 HLA-DPB1 LAPTM5 HLA-DQB1 HLA-DMA HLA-DMB HLA-DRB1

Gene set: Lung V2 (HLCA)-ann Finest level-DC2
